Hemophilic Arthropathy
Homo sapiens, Rat Genome Database disease ontology annotations

Joint degeneration following recurrent bleeding episodes in patients with severe hemophilia.

Identifier: DOID:9004755
Parent terms: is a hemarthrosis
Evidence codes: ISO sequence orthology

Genes annotated directly (1):
- F8 (coagulation factor VIII): treatment, ISO PMID:27060449
